# p53 signaling pathway

Organism: Rattus norvegicus
Source: Rat Genome Database Pathway Ontology annotations
Evidence codes: IEA electronic annotation; ISO sequence orthology

p53 transcription factor is a tumor suppressor frequently mutated in cancer. p53 is at the hub of many signaling and regulatory pathways. In response to various stresses, it promotes apoptosis, cell cycle arrest and other defense pathways via transcription dependent as well as independent routes. A key regulator of p53 is Mdm2. Mdm2 is a transcriptional target of p53 thus providing a negative feedback loop.

Genes annotated directly (33):
- Abl1 (ABL proto-oncogene 1, non-receptor tyrosine kinase): ISO from PID; ISO PMID:20679336
- Atm (ATM serine/threonine kinase): IEA from KEGG; ISO from PID; ISO PMID:16601750; 1 more
- Brca1 (BRCA1, DNA repair associated): ISO PMID:20679336
- Ccng1 (cyclin G1): IEA from KEGG; ISO from PID
- Cdk2 (cyclin dependent kinase 2): IEA from KEGG; ISO from PID
- Chek1 (checkpoint kinase 1): IEA from KEGG; ISO from PID; ISO PMID:16601750; 1 more
- Chek2 (checkpoint kinase 2): IEA from KEGG; ISO from PID; ISO PMID:16601750; 1 more
- Crebbp (CREB binding lysine acetyltransferase): ISO from PID; ISO PMID:19450511; ISO PMID:20679336
- Hdac1 (histone deacetylase 1): ISO PMID:19450511
- Kat2a (lysine acetyltransferase 2A): ISO PMID:20679336
- Kat2b (lysine acetyltransferase 2B): ISO PMID:20679336
- Kat5 (lysine acetyltransferase 5): ISO from PID; ISO PMID:19450511; ISO PMID:20679336
- Kat8 (lysine acetyltransferase 8): ISO from PID; ISO PMID:19450511
- Mdm2 (MDM2 proto-oncogene): IEA from KEGG; ISO from PID; ISO PMID:16601750; 1 more
- Mdm4 (MDM4 regulator of p53): IEA from KEGG; ISO from PID; ISO PMID:16601750; 1 more
- Muc1 (mucin 1, cell surface associated): ISO PMID:20679336
- Pin1 (peptidylprolyl cis/trans isomerase, NIMA-interacting 1): ISO from PID; ISO PMID:20679336
- Pou4f1 (POU class 4 homeobox 1): ISO PMID:20679336
- Pou4f2 (POU class 4 homeobox 2): ISO PMID:20679336
- Ppm1d (protein phosphatase, Mg2+/Mn2+ dependent, 1D): IEA from KEGG; ISO from PID
- Ppp1r13b (protein phosphatase 1, regulatory subunit 13B): ISO PMID:20679336
- Ppp1r13l (protein phosphatase 1, regulatory subunit 13 like): ISO from PID; ISO PMID:20679336
- Rchy1 (ring finger and CHY zinc finger domain containing 1): IEA from KEGG; ISO from PID; ISO PMID:19450511
- Setd7 (SET domain containing 7, histone lysine methyltransferase): ISO from PID; ISO PMID:19450511
- Sirt1 (sirtuin 1): ISO PMID:19450511
- Smyd2 (SET and MYND domain containing 2): ISO from PID; ISO PMID:19450511
- Tp53 (tumor protein p53): IEA from KEGG; ISO from PID; ISO PMID:16601750; 1 more
- Tp53bp2 (tumor protein p53 binding protein, 2): ISO PMID:20679336
- Usp7 (ubiquitin specific peptidase 7): ISO from PID; ISO PMID:19450511
- Ybx1 (Y box binding protein 1): ISO PMID:20679336
- Zfp385a (zinc finger protein 385A): ISO PMID:20679336
- Zfp420 (zinc finger protein 420): ISO PMID:20679336
- Znhit1 (zinc finger, HIT-type containing 1): ISO PMID:20679336

Genes annotated directly: IEA from KEGG (51):
Adgrb1, Apaf1, Bax, Bbc3, Bid, Casp3, Casp8, Casp9, Ccnb1, Ccnb2, Ccnb3, Ccnd1, Ccnd2, Ccnd3, Ccne1, Ccne2, Ccng2, Cd82, Cdk1, Cdk4, Cdk6, Cdkn1a, Cdkn2a, Cop1, Cycs,
Cyct, Ei24, Fas, Gadd45a, Gadd45b, Gadd45g, Gtse1, Igf1, Igfbp3, Perp, Pmaip1, Pten, Rprm, Rrm2, Rrm2b, Serpinb5, Serpine1, Sesn1, Sesn3, Sfn, Shisa5, Siah1, Steap3, Tp73, Tsc2,
Zmat3

Genes annotated directly: ISO from PID (37):
- Akt1 (AKT serine/threonine kinase 1)
- Atr (ATR checkpoint kinase)
- Ccna2 (cyclin A2)
- Cse1l (chromosome segregation 1 like)
- Csnk1a1 (casein kinase 1, alpha 1)
- Csnk1d (casein kinase 1, delta)
- Csnk1e (casein kinase 1, epsilon)
- Csnk1g1 (casein kinase 1, gamma 1)
- Csnk1g2 (casein kinase 1, gamma 2)
- Csnk1g3 (casein kinase 1, gamma 3)
- Daxx (death-domain associated protein)
- Dyrk2 (dual specificity tyrosine phosphorylation regulated kinase 2)
- E4f1 (E4F transcription factor 1)
- Ep300 (EP300 lysine acetyltransferase)
- Fbxo11 (F-box protein 11)
- Gsk3b (glycogen synthase kinase 3 beta)
- Hipk2 (homeodomain interacting protein kinase 2)
- Huwe1 (HECT, UBA and WWE domain containing E3 ubiquitin protein ligase 1)
- Kmt5a (lysine methyltransferase 5A)
- Mapk14 (mitogen activated protein kinase 14)
- Mapk8 (mitogen-activated protein kinase 8)
- Mapk9 (mitogen-activated protein kinase 9)
- Nedd8 (NEDD8 ubiquitin like modifier)
- Ppp2ca (protein phosphatase 2 catalytic subunit alpha)
- Prkcd (protein kinase C, delta)
- Prmt5 (protein arginine methyltransferase 5)
- Ptpa (protein phosphatase 2 phosphatase activator)
- Rassf1 (Ras association domain family member 1)
- Rpl11 (ribosomal protein L11)
- Rpl23 (ribosomal protein L23)
- Rpl5 (ribosomal protein L5)
- Rpl5l1 (ribosomal protein L5-like 1)
- Skp2 (S-phase kinase associated protein 2)
- Trim28 (tripartite motif-containing 28)
- Ttc5 (tetratricopeptide repeat domain 5)
- Ube2d1 (ubiquitin-conjugating enzyme E2D 1)
- Yy1 (YY1 transcription factor)

Further genes annotated to more specific terms (8):
- Ets1 (ETS proto-oncogene 1, transcription factor)
- Mre11 (MRE11 double strand break repair nuclease)
- Nfya (nuclear transcription factor Y subunit alpha)
- Nfyb (nuclear transcription factor Y subunit beta)
- Nfyc (nuclear transcription factor Y subunit gamma)
- Srebf2 (sterol regulatory element binding transcription factor 2)
- Tp63 (tumor protein p63)
- Vdr (vitamin D receptor)

Identifier: PW:0000718
Parent terms: is a stress response pathway; is a p53-dependent G1/S DNA damage checkpoint pathway; is a transcription factor mediated signaling pathway; is a transcription pathway via transcription factor mediated signaling
Child terms with annotated genes: altered p53 signaling pathway (13)
